periventricular stratum of r7Co
Mus musculus (genes given as human orthologs), Harmonizome dataset Allen Brain Atlas Adult Mouse Brain Tissue Gene Expression Profiles

Set type: tissue
Association: gene-tissue associations by differential expression of gene across tissues
Measurement: gene expression by in situ hybridization

High expression (1645):
CPSF4, KIAA1191, UPK3B, CKAP2, XPA, BMPR1A, CCPG1, CDC42BPG, MMP2, DRAM2, CTLA4, NEO1, TMEM232, APOOL, C18orf54, HEPH, KRT5, ZNF454, LGALS3BP, SLC16A9, ADORA2B, FBXO5, RBM8A, MMP14, ITGB8,
TIMP3, OTUD4, LDAF1, TMPRSS6, GP1BA, EPHX4, ZNF764, UBXN10, GSTO1, ACAA2, PRRG3, TNFRSF1A, LIAT1, MED4, DHTKD1, BRS3, TRPM3, DCUN1D1, TRIM71, EIF2A, TBC1D1, NAT9, DHX40, FANCM, EDA2R,
TRPV4, PGPEP1, ZNF217, EVI2B, MOV10, PDGFB, HSPA5, LPAR3, FETUB, PRR32, LSM14A, PCYT2, TMEM147, CEP70, AK8, ERCC3, SMPD1, MIGA1, SNTA1, NOTCH2, ARL3, PKN3, STK39, NRM, STXBP4,
ARHGDIB, PCF11, FADS2, OTX2, TKTL1, SCX, CTNND1, BUB1, FBLN5, POLE2, PHKB, THYN1, UBE2V1, EPAS1, PHPT1, ALDH6A1, IMPG2, NELL1, ENPP2, MXRA8, NPR3, HBP1, PRXL2A, MPI, CLDN2,
NWD1, STEAP4, CC2D1B, PARVA, RNASET2, CFAP263, SPRY1, MOXD1, ATP11A, ACKR4, TSPO, MGP, SLC4A5, ACADSB, CAT, SLC39A13, SLC24A5, CFAP54, INPP1, EMB, FKBP9, DQX1, CD164, MYO1C, UQCR11,
LCP1, CRTAP, FMO5, ST13, CCN5, MLF1, FBN1, PATE2, R3HCC1L, NAAA, NDST1, CLTB, NIBAN2, YIPF3, SSH1, C5orf15, SPAST, GCM1, WFDC2, TRIM6-TRIM34, CAB39L, BGN, PKD2, ESM1, BBS9,
CCL20, ACACB, SSRP1, TMEM101, ECM1, RUSF1, FOLR1, ZAN, CP, VASN, CYB561, TAX1BP3, CEMIP, EPCIP, KPTN, HECA, RBP1, CHLSN, RASIP1, CRB2, VCAM1, STARD13, TBATA, RAP2C, NOL8,
CARD9, CNOT2, ATP5PD, SYPL1, TMEM26, MTUS2, C2orf42, ACE, ROBO4, C1QA, FNDC3B, FKBP14, INPPL1, UPP1, YAE1, SPG11, MARCHF8, RMI1, VAMP8, COL4A4, DISP1, GGACT, F11R, FGD4, SLC5A6,
TMEM72, UPF1, EMP1, DAZ2, SSPOP, HEMK1, ICOS, UEVLD, TAX1BP1, SMYD4, PPIA, ZZEF1, ECH1, SOD3, FAM120A, CENPU, EFEMP2, MYO1D, MARCHF3, PCOLCE, IL6, RANBP10, HTR2B, IGF2BP2, PDLIM4,
ECRG4, FRMPD1, CORO2A, TCAF2, ATRAID, TIE1, CYP1A2, NCR1, S100A3, HPDL, OGFOD3, S1PR4, CFAP65, NPAT, C8orf82, GRB7, SATB1, PLIN4, MAPKAPK2, HOXB2, MLLT1, CYSLTR1, ETV2, SMCR8, CPXCR1,
PDK4, MRPL18, PBXIP1, PIGP, PTGFR, ANAPC1, EPN3, TBC1D9, PSENEN, DPPA5, UACA, ELMO3, OCA2, EPM2A, ALPL, ABCC1, STEAP1, SLC25A17, ENG, ABHD4, CHRAC1, GOSR1, TNS1, CYBA, NME8,
YRDC, TPCN1, ENTPD5, EFEMP1, LVRN, C12orf60, NID2, CFAP97, AOX1, IKBIP, MRPS10, CREB5, MMS19, TMEM237, COL9A3, SNAPC4, MMP28, CCDC174, CASP9, CDYL, CD82, CCDC54, ABCA4, FSTL3, WLS,
STX19, MYO7A, WBP4, ING3, TEX12, TMEM108, ESS2, PTGDS, ACOX2, TMEM205, TBXAS1, LOC646862, CFAP57, RNF185, MMUT, FOXD1, ETFRF1, KCNE2, C5orf52, CALML4, C5AR1, KANK2, IP6K3, ABRAXAS2, MGMT,
CCND3, ACTR6, GNG5, ZSWIM7, PLPPR1, DNAJC19, ZUP1, RHOD, LAPTM4A, NRXN1, POFUT4, BRD2, DENND4C, ZCCHC4, FFAR4, ELK4, HOXA9, ARMC2, ITIH2, ACE2, ZCCHC8, FST, SLC19A1, PTP4A2, ALS2CL,
SLC12A2, MEP1B, NAT1, ANKAR, NAALADL2, CHCHD6, PRRG2, ELK3, CHRNA9, PTGIR, PRLR, CNPY1, SCPEP1, PLK3, TAS2R10, MFAP4, HELB, CCDC157, TULP1, SPATA7, MOB1B, S1PR2, AREG, TARS2, ENAM,
INIP, CA14, ADGRF3, THBD, STRA6, FAF1, ATP6AP2, MELTF, TMEM208, IL6ST, MYO1H, STX18, FAM110C, TBC1D12, MICU3, ZNF658, RAB2B, TRAF2, VARS2, LYPD3, CNOT8, SLC35G1, TAS2R39, FCMR, PSMD4,
STK4, PHLDB2, TADA2A, TCN2, NEDD1, REG3A, OR13D1, ADAM2, CFAP206, TFAM, CA12, TRAM1, CBLC, PHACTR2, PHF21A, TEAD1, MIPOL1, ERI2, NFE2L1, EPHX1, FAM161A, USO1, USP2, COX10, SGK2,
BRF1, CHID1, LIM2, NME3, KLHDC7A, OR11L1, SDS, LRRC39, MNMIP1, PYROXD1, TSSK3, IGF2BP3, ANKMY1, MAPK14, SPEF1, CEP85, ADAMTSL5, NGDN, PDHA1, GOLGA1, XRCC6, SEMA3B, CTNNAL1, ZBTB48, NAT2,
MTA3, SLC46A1, GSTM5, CCR9, ARMH1, PABIR1, MTHFD1L, MFRP, CLMP, PLEKHG2, PREP, RAP1B, PPFIBP2, CGNL1, LRRC1, TP53INP2, COL4A6, TCP11X2, TRNAU1AP, UBE2D2, DYNC2LI1, IFT88, CMTM8, CCR1, PRSS58,
GBP7, KL, ENPEP, MED31, CST9L, LOC81691, SFRP1, EML4, RNF126, FLI1, MRPL58, MMS22L, SIGLEC1, CA2, FZD2, SORBS3, NDP, ALDH7A1, CFAP91, ATP7A, CTSA, LYAR, HOXD8, ZFP28, AKR1D1,
CXCR3, ZNF354C, NCAPD2, SSUH2, IDO1, GAS6, SNX9, OTUD6B, CES3, TRIM60, ZNF174, TBC1D10A, GUCA2A, MITD1, TTR, KRT7, FAM110D, C16orf90, RASSF9, TECRL, ZNF383, SLC27A1, EOGT, RILP, CAPRIN1,
SNX4, MRPL1, LRIG2, RIMOC1, PPIB, TLR1, CDKL4, FZD4, PIPOX, SMAD7, ID1, PDS5B, DCAF4, CD74, AMOTL2, ZDHHC9, MCOLN3, DHX38, COX7A1, CCR4, TCAIM, HABP2, N4BP3, MS4A1, RNFT1,
ARHGEF19, TIMD4, ODAD1, SGMS2, UNC13D, CDNF, BLVRB, MIOS, SCUBE3, GSN, INCENP, MORC4, FITM1, DDX60, WDR86, RIBC1, SLC29A4, SELENOP, SLC39A4, OR51T1, DSG1, CLDN1, SHC4, ACO2, ANXA9,
HOXC5, FGB, MAPK1IP1L, AHCYL1, SERPINH1, RXFP4, COIL, SERPINA6, ERLIN2, SVEP1, OR52J3, LOC100652824, VGLL4, GM2A, TLK1, LPCAT2, NCBP1, CCDC60, TNS4, C16orf46, ZC3H12B, INO80C, METTL4, RNASE6, DTX1,
OR2T1, SLC31A2, ZNF585A, HGH1, PHF23, H2BC10, DAD1, RLBP1, GP2, OR6B1, CDKAL1, TP53BP2, KIRREL1, BMP6, VPS53, CASQ1, BDH2, TYW5, GPR119, LRP5, LYZ, CTNNA1, SOAT1, SERTAD3, PSAP,
TSSK1B, SLC16A8, LPAR2, SLC16A4, UBAP1, RP2, LRG1, MRPL33, RHOT2, TUBE1, DHX29, NUDT9, CTC1, THBS1, PRR15, CXCR2, HMGCL, OLIG2, DUS2, PROX2, KLHL26, HIC1, CFAP96, GALK1, DNAH7,
SOSTDC1, NFAT5, ZFP69, COL8A2, CPNE2, LOC152586, LRFN4, DRC7, KLF3, TINAGL1, IGFBP7, LIF, ITPKB, TMEM225, RTEL1, ZBTB26, CPS1, ENPP5, INTS1, TNFRSF12A, CBLIF, TCAP, GGH, ACTA2, ZC3H12C,
KLHL38, NFYA, MZB1, SMARCA2, PRXL2C, SLAIN2, MCCC1, REX1BD, MIDEAS, FOXR2, ENTR1, SLC35B3, FURIN, LEPR, CDK19, LOC100129520, ADRB2, BOLA3, F9, PARD6B, IQUB, SGK1, OOEP, NUFIP1, ACTN1,
GUCY2D, TAS2R41, SHBG, CDH3, ADGRA3, BST1, TMEM169, MAP3K6, SULF1, FAP, ZBTB49, SLC43A1, C1QTNF5, ZKSCAN2, ZKSCAN8, CNTD1, MSX1, GADD45A, ZNF691, EFCAB14, ENTPD2, C3orf62, SH3BP5, SLC25A20, RHOBTB3,
AP1S2, GLP2R, DNASE1L1, MSH4, CDH17, CCDC13, PSAT1, CRYAB, ENPP6, IRF1, HNF4A, HS1BP3, GLUL, ALPK1, MAPK13, DBT, NCSTN, PRDX4, OR51S1, KRT18, ACOT12, PKN2, REXO2, DPY19L4, MROH7,
COX6B2, PPP2R1A, PHLDB1, OSR1, LYPD6B, HIP1, TGS1, FOXH1, MPHOSPH10, GCC2, KLHDC8B, HIPK3, PLAT, HAUS7, RASGRP4, F2, ELOA, GPR137, FAM216B, GPR150, JUN, NUAK2, SH2B1, MXD3, CFAP74,
SLC15A3, CCHCR1, PP2D1, MAPK4, UTP4, PRPS2, MAP3K8, RCOR1, AQP1, SYTL1, HMGCS2, OSTF1, LAPTM4B, KICS2, SLC9A1, MRC2, SPARC, FNTB, DTYMK, WFIKKN2, PLD2, PRPS1L1, CD81, PRDM9, ATP6V0A4,
ABHD2, LRRK2, CCR5, PTPRB, COX6B1, NAALAD2, BAX, KIF9, ST6GALNAC4, STAT4, MATN3, IQCF1, CLYBL, CREB3L2, FAM234A, AOAH, SCAMP4, RAB11B, TMCO5A, AHR, XPO4, CCDC80, RASSF8, CROT, PDIA4,
MRGPRF, GDF7, AMFR, COL1A1, P4HB, KRT26, TSG101, AQP5, GAS2, MRGPRX3, TRPC7, FKBP7, RNF7, PRSS33, IBA57, ABCB8, ETS1, PTPRC, SLC22A6, ERAP1, ACAD8, SLC22A8, TMEM95, C8B, HRAS,
CASS4, FBXO16, DLX5, BPHL, CEP128, CDT1, SDF2, JAML, GNAT3, F2RL3, ABTB1, ANGPT1, FBXO36, SIK2, CD300E, MTHFD1, TAT, TNS2, PLCD4, COL8A1, BNIP1, RNASEH2C, XKR8, ACBD5, TICAM1,
ADAMTS1, TLN1, ASB5, TMEM181, H2AC25, ACSS2, NFATC1, CBLB, FOXJ1, DELE1, DNAJC3, OCLN, OGDH, CREB1, DNAJC18, TMED10, SLC26A2, F2RL1, POMGNT1, TTC21A, HNRNPF, ADAT2, IGFBP2, MED23, B2M,
PAG1, XCR1, SACK1A, C15orf61, PSD2, ATP1A4, ECSCR, FABP2, CHCT1, HADH, CPED1, LNX2, APP, PLEKHG6, ANKRD13C, HDAC8, AXIN1, MRRF, RHOG, ZDHHC5, CMTM5, TIPIN, ADGRG4, TYMP, GLUD1,
BCKDHB, SDHA, LRATD2, C1orf115, KYAT3, GLB1L3, NUDT15, HAX1, CD14, IRAK1, MTHFR, CARNS1, ZNF12, LKAAEAR1, EDARADD, TMBIM1, ZHX1, REC8, ELOC, CLEC6A, RDH5, AAR2, LAMB1, CSK, CLHC1,
ADGRA2, ARF4, NAALADL1, RSPO4, NHLRC2, SERPINB1, GPR68, ATAD2, HPS4, UBE2A, CCR3, UBL3, HYOU1, GFM2, TREML2, FBXW10, CD2, PLTP, TNMD, UNC13C, C9orf78, ADAMTS4, TMEM177, TMEM98, ATAD2B,
ZBTB35, SLC22A14, LMNB1, DHX34, TCF21, CFH, EAF1, RIN3, EFS, PDIA6, CD48, CDH26, NACA, SETD7, PHGDH, NDUFB3, ATG16L2, EXOSC6, FBXW8, MAGEB1, STAP2, MRPL49, ODAD4, PDLIM2, SPIDR,
PCK1, TBXA2R, CCDC117, ST6GALNAC2, HMX2, NKAPL, GPR174, HSPG2, BBS2, ACADL, RGCC, MOCS3, EGFL8, PLXNB2, CTF1, STIM1, EIF3E, CACHD1, SUCLG2, SYVN1, HYAL3, BOK, POLR3G, PRELP, NDUFB2,
MCOLN2, PIK3R1, ASXL1, ATOX1, RPAIN, BZW2, LIPE, HSD17B12, RHOBTB1, SH2D1A, TAS2R40, PKD1L3, IFI44L, ADH1C, ELOVL3, DNALI1, DEPP1, AGPAT2, SIRT5, NQO2, ITPK1, ALOX5AP, CDCA5, NDUFA7, RASA4,
AXL, SCYL2, RCBTB1, SOFU1, TMEM245, TMEM106C, STARD6, KAZALD1, GTSF1L, ABCD4, ALKBH5, TFB1M, C17orf67, COMMD7, GATAD2A, CXCR5, TCL1A, CCNO, NEK2, RASSF7, TMEM100, HUS1, FBRS, CAPG, SLC33A1,
STK11, S100A16, BCAR3, LIPK, BCO1, SUMO3, BCL2L15, MPPE1, PIGM, ICMT, PIK3C2B, TOR3A, SCARF1, ANXA10, OR52D1, ARL11, KIF5B, RHPN1, RAB10, LOXL4, CYP4A22, NDUFA1, GEMIN6, ZNF182, PPM1G,
KDM3B, TMEM71, DNAH10, HOXD3, GRK1, EPHB2, TMEM176A, COLEC12, SPAG16, KLRG2, DAZAP2, EEF1AKMT2, CFAP44, BMAL1, CLTRN, ARHGAP22, MYO5C, PTH1R, ZNF292, GYPC, APOA2, PCDHGA4, DDX3Y, ATL3, LCA5L,
CTNNB1, PREB, CYB5R1, SKA1, SVBP, TIRAP, FOXP3, SMIM24, MESD, CYP4F22, DGKK, CSNK1G2, IL9R, ADPRHL1, VPREB3, OR51A7, CD6, AGA, CFAP298, MYBBP1A, GLB1, POLR3A, CAMKMT, SPTA1, OR6K2,
C5orf34, GARS1, KCNK5, STAC2, FABP4, CFB, HEY2, GLE1, SIN3B, MTARC2, NXNL2, C8orf74, COMMD5, TMEM39B, MCAT, MCPH1, DNAI4, ZFYVE26, SOX13, NUP42, PABPC1, H2BC4, P2RX7, NMD3, FUCA1,
ATF7IP2, HGFAC, NMUR1, CIMIP6, DCLRE1A, SLC13A4, OR4K2, ANLN, TIMM17A, SNX8, WSCD1, ZNF397, ME1, PRKCSH, NEMP2, H1-2, MR1, CLU, GJC3, MMP25, KLK6, CTSC, UBQLN1, ECHS1, TAS2R46,
ECM2, CCL2, SMAD4, FOXI2, VPS9D1, DSTN, JHY, ALKBH1, CSRNP2, TNFSF12, FRAT2, TLX3, TGFBRAP1, OSBP, AGBL5, TSACC, MRPL17, CABLES2, PIK3R6, UNC119B, WDR5B, MARVELD3, CLIC3, EFCAB9, MRPL27,
PDGFRB, CDKN3, FBN2, EVA1B, DNM3, GLTP, TSPYL5, TRIR, RPGRIP1, BSG, TBCB, CIDEB, EIF5B, ADA, ITGB7, SDR9C7, SUV39H2, TBX20, TEKT5, MRPS22, ERBB3, TLX1, METRN, LIFR, CYS1,
TPP1, MIXL1, SLCO4A1, HADHA, CWC22, TOM1L1, NDE1, MAPK15, CLCA1, SHCBP1L, ACTR3, HOXA5, GFAP, MYOM2, XRCC2, BORA, LAMB2, OR52H1, PPARG, RBKS, ITIH5, CKB, CD63, TRDMT1, PRPF4,
TCF23, GJA8, TAS2R14, LRRC26, ECE1, ETFA, SEH1L, UVRAG, ANKRD60, MPP7, TROAP, INSR, FOXC1, NEMP1, TBCD, GATM, CCDC85A, FADS3, PROSER1, GNAS, CLEC14A, SLC75A1, TRIM17, WDR36, H2AJ,
SUGCT, SLC6A20, OASL, ACVR1, SLC25A30, KIF13B, TAF1C, TRIOBP, TNFSF13B, CXCL12, NUDT4, PACS2, LPAR6, UGT1A1, SP6, PKHD1, ST8SIA6, SNF8, RNASE11, NUPR2, HFE, TSSK2, RETREG3, PRRG4, GTF2E2,
ITGB3BP, FSD2, DYNLRB2, C2CD3, NUDT12, RNH1, RANBP6, ZNF668, ANKRD10, VWA3A, SKAP1, WDR43, KLC3, ETFB, PATZ1, UTP11, UBE2F, ADGRF2P, F13A1, IL21, ATP5PO, CLDN18, PDGFA, FBLN1, NCKAP1L,
ANAPC16, ATP2C1, RTTN, LILRB3, SLC35D2, GGN, NELFE, UGT2B7, PLEKHG3, CD37, RBM15B, SPAG6, MNS1, UGT2A3, CETN2, GSDME, ANKRD23, MPDU1, ZFP36L1, TUT7, UBL5, CYP2C8, C10orf71, PDZK1, ARPC1B,
KIF16B, ADCY10, FAIM, IMPA2, FAM228B, FLJ22184, ARAP1, DESI2, FNDC8, SLC39A12, CAVIN1, PAPOLA, CRISPLD2, CLDN11, KPLCE, SPATC1, IZUMO1, TMEM267, GLIS3, IZUMO3, AMPD2, KCNK7, PUS3, CCDC171, POMC,
TMEM258, TIGD4, ELP4, CTDSPL, ARL13B, DXO, PPP1R18, RAB3IL1, ZC2HC1C, MSI1, PRRX1, CERS2, RCE1, FBH1, LPAR5, PMP22, KDM5C, H2BC7, NUP54, SPRR1A, INTS14, DIPK1C, SORD, FAM89A, OPTC,
KCNJ13, INTS4, MYH4, NUP107, DAAM2, SLC25A19, ATP6V1B1, ANKIB1, BMX, FOXA2, CRAMP1, ZSWIM4, COL1A2, SREBF1, WNK1, GJA3, DDAH2, PAICS, ITGA5, ACY3, FABP12, NR6A1, SFT2D2, NEURL3, MACROH2A2,
ZC3H8, PYCR3, SKIDA1, DEPDC1, ZNF800, PDIA3, CFL1, SCNN1B, GJB6, OR14J1, EPHB3, THSD7A, UBAC1, PLA2G12A, ITGB5, MRPL13, SOCS4, CDC25A, NDST2, TMC5, WWC2, SAP130, KLHL24, CNN3, GEN1,
PITX3, PRKD3, SYNRG, INF2, ARMH4, RPF1, CACUL1, TXN, BDKRB1, DDIT4, LIMK2, CNST, NUDT1, PPP2R1B, ICAM2, GTF2F2, MYOD1, VKORC1, ACBD6, SH2D4B, CYTL1, HPGD, ZNF438, FGFRL1, TBX4,
FRRS1, LMX1B, CFD, C1S, DNAJB9, DTNB, RNF13, GPR45, MDK, ZNF580, IL36B, FBXW9, SLC16A11, DEPDC5, SAA1, CILK1, SLC9B2, SH3D19, IGFN1, MRPS35, ZDHHC16, HEPACAM2, MAG, NDRG1, ZFP37,
ARTN, SLC16A1, PARP16, OSBPL11, LGSN, HARS2, MYF6, COL5A3, PSKH1, SEC11C, BCL2A1, GCKR, HIGD1A, BFSP2, H1-8, RIGI, SLC28A1, IFT172, SHMT1, C1orf35, ABCA6, KIRREL3, EIF3G, DAB2IP, CCDC182,
CRTC3, DCLK1, XAF1, C6orf120, MPC2, ARHGAP25, RNF152, TRAF5, ARHGEF5, SPACA1, LRRK1, PSME2, TMEM168, POLD4, NCF2, C12orf71, LRMDA, SF3B5, ACOT2, HIPK2, TNNI2, ITFG1, KRT73, SYNE2, RAPGEF3,
HNRNPA2B1, ZFP62, NCKAP5, TSTD1, PLSCR4, SLC20A2, A4GNT, F11, DCTPP1, SLC35B2, SMC3, SOX14, MMP8, CNOT11, TAPBP, NUBP1, NABP1, LIMD1, CCP110, AEBP1, GMNN, TBC1D10B, FHIP1A, PROZ, RPL11,
METTL26, JPT2, METAP2, RYR1, SLC26A11, MB21D2, NFE2, CENPF, HS6ST1, MED12, ADGRG3, PTPRH, DENND6A, IQCE, ERBB2, DMAP1, CLIC4, TUSC1, CST3, ANGPT2, PRAM1, UBE4A, ZDHHC23, ASB6, STIL,
ACSM2A, GABRG3, TMEM171, EFHC1, NSMCE1, LXN, BEND5, OXLD1, EZR, SSTR3, OTOP2, TALDO1, OPTN, DSP, MTCH1, DLX3, ALKBH3, SSR4, CNOT4, RNF213
